# NPAS2 (neuronal PAS domain protein 2)

Organism: Homo sapiens
Source: ChEA3 tissue library, other lower GI
Content: genes co-expressed with the factor in samples of this tissue

Co-expressed genes (300):
FOXN3, LMO7, MAPKBP1, DNMBP, PDPK1, MROH3P, CAPN5, SULT1A2, NCK2, AGAP9, RNF103, CERS2, IDS, RHOBTB2, PRSS3, MGAM, PDZK1, RP11-309L24.4, VWA7, CALM1, RNF185, TRPM5, TMEM229A, REP15, TRIM40,
BCAR3, FLVCR2, OVOL1, SULT1A4, CA7, SULT1A1, TTC36, F11, RP4-631H13.6, NUTM2A, SMURF1, C3orf85, TUBAL3, ACOT11, CYP4F2, MGAT2, KDM8, GIMD1, RP11-361M10.3, KRT73, CDX1, SKOR1, HCG9P5, CDK5R2, TSPEAR,
TLX1, LMNTD2, RNF186, TMEM238L, SEC16B, PNP, HTR3E, RP11-419C5.2, METTL17, RP11-226L15.1, RP11-96C23.11, AC068279.3, RFPL3S, FUT4, DEFB131A, FOXC2, CDH1, BEND7, NBPF1, PINK1, RP11-77K12.5, TCP10L3, VIPR1, MAN2A2, SLC25A34,
CALR4P, SIGLEC17P, AP003419.11, IFNWP19, NKX2-2, ZBTB45P2, PDXDC1, RP11-295P9.13, MSH5-SAPCD1, RNASE4, TMEM139, RP11-453E17.3, GOLGA7B, SMCO4, RP11-141C7.2, RPS9P1, SPNS3, NEURL4, MALL, YTHDF3, NFATC3, CPT2, CD101, RP11-903H12.5, SMIM31,
SLC22A31, RP5-875O13.7, MAL2, AGAP4, MYH2, DIP2C-AS1, CDRT15, PTCHD3P1, GHRL, GPN1, CCRL2, HNRNPA1P33, RIOX1, XXBAC-BPG181B23.6, CERS6, PCBP2, FIGNL2, BMS1P3, FAM25G, RP11-64D22.5, CAPN9, CYP4F25P, RP11-157L3.9, AC093724.2, GCOM1,
KCNIP2, DFFBP1, FAM27B, SH3BP1, RPS21P4, BAHD1, RP11-756A22.7, LGALS9C, AC007326.1, LMOD2, C5orf67, RP11-723O4.3, MYOT, NT5C1B, RP11-456N14.6, MRPL35P2, AP1B1P1, STRIP1, BPHL, VPS11, PDPK2P, MKRN3, MYADML2, MYH1, SLC22A4,
RP11-250H24.2, AF011889.5, CSPG4P11, DGKD, ALX3, RP11-50E11.2, C1QTNF9B, SULT1A3, TRGV7, RP11-83J16.3, AC213203.1, CDRT15P1, ZNRF2P2, AP002884.2, LGALS9B, TBC1D14, AC055876.1, MS4A15, PFN1P9, RPL12P14, RP11-576N17.3, FBP2, FOXD3, KRT89P, PIK3R6,
TRAC, NBPF7P, AGAP13P, NBPF4, KRT17P4, GREP1, PCGF3, RP11-10K17.3, RP11-6L6.2, RP11-755J8.1, RAB44, DNMT3L, RP11-12A20.4, RP11-844P9.2, IMPA1P1, RP11-146B14.1, AC090958.5, RP11-106M3.2, PHB1P8, CALML3, AC010547.9, NUTM2D, PTMAP3, RP13-210D15.9, OR2A1,
ACMSD, RP11-55J15.2, ENPP7P4, KCNJ10, CAPN3, ZBTB32, FAM27D1, GAPDHS, RPL23AP81, LBX2, RPL23AP1, RP11-440I14.4, HCG27, AC010642.2, ZBTB45P1, CRHBP, GS1-259H13.13, PRSS51, RP1-152L7.5, CICP4, SVIL2P, LDHAL6B, RP11-404P21.9, AGAP1, FBXW10B,
ABCB1, MOXD2P, AC130709.1, SLX1A, PFN1P6, BEND3P3, ENPP7P2, SNX18P2, ZNF410, RPL7P60, TUBA8, RP11-505K9.4, NBPF6, FMO2, AC073464.7, PGBD4P3, ASS1P12, ZNF57, CPSF1P1, RP3-465N24.5, RP11-885B4.2, ACTN3, XKR7, CTD-2649C14.1, RP11-382B18.5,
RP11-702H23.2, OR52V1P, ESRRAP2, H2BP2, MT1CP, R3HDML, KRTAP5-2, TPTE2, UOX, OR56B4, ADRB3, UBE2L4, NPPA, RP11-77K12.7, AC007283.4, RP11-403F21.4, CH17-478G19.2, RP11-214K3.25, CD99P1, TRGV4, LRRC77P, RP11-274B21.12, FAM25C, RP11-69H7.2, CTC-250P20.2,
CEACAM20, RP11-141C7.5, CHRNB2, SPTLC1P1, RP11-119J18.1, RP11-100G15.12, AC144568.4, RP4-777O23.3, RP11-433C9.3, RP3-511B24.5, RP1-172H20.4, CTXN2, RP11-23J9.7, AC027682.1, AKR1C7P, RP11-166N6.3, IGKJ2, GLYCTK, AKR1C8, HMGN2P47, HNRNPA1P9, RP11-62H7.3, NR2E3, OR10Y1P, ANTXRL
